Organism: Mus musculus
Source: miEAA, miRWalk GO mature

microRNAs (36):
mmu-miR-24-3p mmu-miR-451a mmu-miR-362-5p mmu-miR-29b-3p mmu-let-7b-5p mmu-miR-31-5p mmu-miR-9-5p mmu-miR-136-5p mmu-miR-30e-5p mmu-miR-181a-5p mmu-miR-190a-5p mmu-miR-297a-5p mmu-miR-758-3p mmu-miR-301b-3p mmu-miR-29a-3p mmu-miR-223-3p mmu-miR-149-5p mmu-miR-324-3p mmu-miR-425-5p mmu-miR-128-3p mmu-miR-541-5p mmu-miR-214-3p mmu-miR-26a-5p mmu-miR-17-5p mmu-miR-181b-5p
mmu-miR-23a-3p mmu-miR-7b-5p mmu-miR-21a-5p mmu-miR-134-5p mmu-miR-15a-5p mmu-miR-19b-3p mmu-miR-34b-5p mmu-miR-503-5p mmu-miR-184-3p mmu-miR-182-5p mmu-miR-124-3p

microRNA set: GO0007605 sensory perception of sound
